Caenorhabditis remanei: curated Gene Ontology annotations
Source: UniProt-GOA
Evidence codes: EXP inferred from experiment; IDA direct assay; IMP mutant phenotype; IPI physical interaction; ISS sequence or structural similarity

P granule (cellular component, GO:0043186)
- Cre-vbh-1 (RNA helicase): located in, IDA PMID:22674898

cytoplasm (cellular component, GO:0005737)
- Cre-pfd-1 (Probable prefoldin subunit 1): located in, ISS
- lin-28 (Protein lin-28): located in, ISS
- Cre-vbh-1: located in, IDA PMID:22674898
- ced-3 (Cell death protein 3): located in, ISS

extracellular region (cellular component, GO:0005576)
- CRE_26103 (Uncharacterized protein): located in, ISS

lysosome (cellular component, GO:0005764)
- Cre-ctns-1 (Cystinosin homolog): located in, ISS

membrane (cellular component, GO:0016020)
- tra-2 (Sex-determining transformer protein 2): located in, IDA PMID:10783162

mitochondrial inner membrane (cellular component, GO:0005743)
- cox-2 (Cytochrome c oxidase subunit 2): located in, ISS

mitochondrion (cellular component, GO:0005739)
- ced-3: located in, ISS

nuclear membrane (cellular component, GO:0031965)
- ced-3: located in, ISS

nuclear pore (cellular component, GO:0005643)
- Cre-npp-20 (Protein SEC13 homolog): part of, ISS

nucleus (cellular component, GO:0005634)
- CRE_26573 (Uncharacterized protein): located in, ISS
- aha-1 (Aryl hydrocarbon receptor nuclear translocator homolog): located in, ISS
- Cre-aha-1 (Aryl hydrocarbon receptor nuclear translocator homolog): located in, ISS

perikaryon (cellular component, GO:0043204)
- ced-3: located in, ISS

plasma membrane (cellular component, GO:0005886)
- egg-1 (LDL receptor repeat-containing protein egg-1): located in, ISS

synapse (cellular component, GO:0045202)
- ced-3: located in, ISS

voltage-gated calcium channel complex (cellular component, GO:0005891)
- Cre-unc-36 (VWFA domain-containing protein): part of, ISS

cell fate specification (biological process, GO:0001708)
- lin-28: involved in, ISS
- aha-1: involved in, ISS
- Cre-aha-1: involved in, ISS

dauer larval development (biological process, GO:0040024)
- Cre-age-1 (Phosphatidylinositol 3-kinase age-1): involved in, ISS

determination of adult lifespan (biological process, GO:0008340)
- Cre-wdr-23 (CRE-WDR-23 protein): involved in, ISS
- Cre-glod-4 (VOC domain-containing protein): involved in, ISS
- Cre-cst-1 (Serine/threonine-protein kinase cst-1): involved in, ISS

egg-laying behavior (biological process, GO:0018991)
- CRE_26573: involved in, ISS
- Cre-unc-36: involved in, ISS

electron transport chain (biological process, GO:0022900)
- Cre-cyc-2.1 (Cytochrome c domain-containing protein): involved in, ISS

germ cell development (biological process, GO:0007281)
- CRE_26573: involved in, ISS

gonad development (biological process, GO:0008406)
- Cre-pfd-1: involved in, ISS

heterochromatin organization (biological process, GO:0070828)
- CRE_26573: involved in, ISS

intracellular protein localization (biological process, GO:0008104)
- Cre-ttx-7 (Inositol-1-monophosphatase): involved in, ISS

locomotion (biological process, GO:0040011)
- Cre-unc-36: involved in, ISS

male somatic sex determination (biological process, GO:0019102)
- fem-3 (Sex-determination protein fem-3): involved in, IMP PMID:12477393

methylglyoxal metabolic process (biological process, GO:0009438)
- Cre-glod-4: involved in, ISS

muscle cell development (biological process, GO:0055001)
- Cre-cst-1: involved in, ISS

negative regulation of striated muscle contraction (biological process, GO:0045988)
- Cre-flp-16 (CRE-FLP-16 protein): involved in, ISS

nematode pharyngeal pumping (biological process, GO:0043050)
- Cre-unc-36: involved in, ISS

phagocytosis (biological process, GO:0006909)
- Cre-ctns-1: involved in, ISS

positive regulation of division septum assembly (biological process, GO:0010973)
- Cre-npp-20: involved in, ISS

positive regulation of transcription by RNA polymerase II (biological process, GO:0045944)
- aha-1: involved in, ISS
- Cre-aha-1: involved in, ISS

regulation of cell cycle switching, mitotic to meiotic cell cycle (biological process, GO:0110044)
- Cre-rpb-6 (Probable DNA-directed RNA polymerases I, II, and III subunit RPABC2): involved in, ISS

regulatory ncRNA-mediated post-transcriptional gene silencing (biological process, GO:0035194)
- Cre-wht-1 (ABC transporter domain-containing protein): involved in, ISS

response to osmotic stress (biological process, GO:0006970)
- CRE_26103: involved in, ISS

response to xenobiotic stimulus (biological process, GO:0009410)
- aha-1: involved in, ISS
- Cre-aha-1: involved in, ISS

serotonin receptor signaling pathway (biological process, GO:0007210)
- Cre-unc-36: involved in, ISS

single fertilization (biological process, GO:0007338)
- egg-1: involved in, IMP PMID:16360684

thermotaxis (biological process, GO:0043052)
- Cre-ttx-7: involved in, ISS

DNA binding (molecular function, GO:0003677)
- aha-1: enables, ISS
- Cre-aha-1: enables, ISS

RNA endonuclease activity (molecular function, GO:0004521)
- pgl-1 (Guanyl-specific ribonuclease pgl-1): enables, IDA PMID:26787882

cytochrome-c oxidase activity (molecular function, GO:0004129)
- cox-2: enables, ISS

electron transfer activity (molecular function, GO:0009055)
- Cre-cyc-2.1: enables, ISS

identical protein binding (molecular function, GO:0042802)
- pgl-1: enables, IPI with UniProtKB:E3M3V1 PMID:26787882

protein binding (molecular function, GO:0005515)
- fem-3: enables, IPI with UniProtKB:Q9NIW4 PMID:12477393
- tra-2: enables, IPI with UniProtKB:Q8I8W7 PMID:12477393

ribonuclease T1 activity (molecular function, GO:0046589)
- pgl-1: enables, EXP PMID:26787882

sequence-specific DNA binding (molecular function, GO:0043565)
- aha-1: enables, ISS
- Cre-aha-1: enables, ISS

voltage-gated calcium channel activity (molecular function, GO:0005245)
- Cre-unc-36: enables, ISS
